# ZNF774 (zinc finger protein 774)

Organism: Homo sapiens
Source: ChEA3 tissue library, prostate
Content: genes co-expressed with the factor in samples of this tissue

Co-expressed genes (300):
C5AR2, RP11-307A17.2, TRIM72, TRMT9B, ZNF527, ZBTB8B, CACNA1A, CCDC30, TSPAN10, RNF125, MACROD2, TMEM236, ZNF793, GALR1, HINFP, DAPK2, C4BPB, CYB5R5, ZNF506, SPN, ZNF383, ZNF713, ZNF347, NIBAN3, PCDHA4,
ALG14, ZNF891, ZNF382, CA5A, KIR3DX1, C2orf92, WHAMMP3, ZNF8, ZNF234, RPS6KA5, ZNF283, SLC35E3, RYR3, HELB, AC156455.2, BCAS4, RILPL1, GABPB2, MTO1, SAG, DRC8, AC008072.1, ACOT11, PTGES3L, ZBTB8A,
EYS, ABRAXAS1, NANOG, CATSPER2, LRRC57, DCDC1, ZKSCAN3, ZNF554, KIF6, OLA1P3, PPP5D1P, CRYBB2P1, SLC7A14, MAGI2, RP11-551L14.4, CCR4, FAM221A, TCEANC2, FAM47E, KLRD1, SLC27A5, PGBD4, HERC2P8, IKZF3, HERC2P5,
CH17-472G23.2, RP11-111M22.2, CHST12, AGO3, ZNF665, SLC14A2, ZC3H12D, AP4S1, ABCA9, TEX9, OPRD1, CTCFL, FCAR, NMNAT1, CACNG8, ODF2L, PPP2R2B, MOGAT3, ZNF611, RP11-10O17.1, ABCC9, C2orf81, CCDC122, SLFN12L, KLHL33,
P2RX5-TAX1BP3, DMAC2L, FAM227A, NPAP1, ALG11, WTIP, MYO15A, CSF2RA, NPFFR1, RP11-308D16.2, C4orf36, STK33, RP5-1000K24.2, CTD-2521M24.4, AL023806.1, KLHL6, ZNF556, XKR4, TRIM73, TOGARAM2, ZBTB25, RP11-74M13.4, MYCBPAP, GSG1, HAMP,
TCF23, ACSF3, DLEU1, USP49, A1BG, ZNF445, LRMDA, TTC7B, MCF2L2, CATSPERG, ACBD7, KIAA2012, EPB41L4A, ZFP14, F2RL3, LRRC74B, GOLGA8R, LINC02210, ZNF660, TSLIG3C, ITK, ZNF788P, TRAPPC2, RP11-286N22.8, ZNF670-ZNF695,
TAC4, ZNF674, MEFV, WDR31, ZNF333, HCAR1, USHBP1, ZDHHC15, RAD51D, TCAF2, CAPS2, CEP126, DPY19L2P2, GNRHR2, CTC-281F24.3, TMEM266, ZNF519, RP11-455G16.1, GTF2IP7, C12orf76, SLC60A2, RP11-153M7.3, CHRNA7, CCDC125, PEAK1,
ASPA, GYG2P1, COL28A1, ZNF26, MORN3, CTD-2554C21.2, PDZD7, GTF2IRD2, ANKS4B, CFAP221, TAF8, ZNF785, CDH8, SSTR2, AC073065.3, SPEF2, ORC4, ST8SIA5, SBF2, CTD-2245F17.3, FRRS1L, RNF115, GADL1, ZNF37BP, AP1M1,
ZNF101, ERVW-1, ZNF431, ZNF19, TPH2, RP11-169L17.3, CYB5R4, MED9, LINC02898, HYKK, PAAF1, SIGLEC10, WHAMMP2, ZNF345, RILPL2, KYNU, CEP112, ARL10, SCAND2P, ATP1A4, ADGRE2, ZC3H11D, RP11-586D19.1, CECR7, CDKL5,
PCDHB1, ATP10B, ATXN3, ZNF850, PKD1L2, TLCD2, RABGAP1L, LCTL, TSSC2, SLC24A4, RPAP2, C2CD3, FAM241A, CNR2, KCNE4, MIPOL1, KCNJ5, BCAS3, ZNF562, SLC28A2, ANKLE1, PLEKHA5, RHD, LRCH3, PLA2G4C,
AKR1B15, PRDM7, CTD-2311M21.2, ZNF470, PDE6A, TNFRSF9, CEP43, ZNF200, EFHC1, HLA-L, C5AR1, GLIPR1L2, INPP5B, GPR155, NBPF9, ZSCAN5A, MYLK3, WDPCP, PTCHD1, NPHP3, ORAI2, UGT1A1, ZNF546, AC073333.1, HTN1,
CHST6, MTRFR, TMEM45A, GPALPP1, ABCA6, OPHN1, PARP15, KIAA1328, OR7E94P, C15orf40, LTO1, KLF8, FGF13, TMC2, NUGGC, SULT1B1, ASB3, IL12RB1, SMAD2, RP11-9J18.1, MYORG, GALNT16, CFAP97D1, FMO5, FOXL2NB
